Disease: Niemann-Pick disease type A
Species: Homo sapiens
Database: Alliance of Genome Resources disease annotations
Description: A Niemann-Pick disease characterized by onset in infancy and involvement of neurological tissues that has material basis in an autosomal recessive mutation of the SMPD1 gene on chromosome 11p15.4.
Identifier: DOID:0070111
Synonyms: acid sphingomyelinase deficiency, neurovisceral type; classical Niemann Pick disease; neuronal cholesterol lipidoses; neuronal cholesterol lipidosis; Niemann Pick's disease type A; Niemann Pick disease, acute neuronopathic form
Parent terms: is a Niemann-Pick disease
Evidence codes: IAGP association of genotype and phenotype

Associated genes (1):
- SMPD1 (sphingomyelin phosphodiesterase 1): implicated, IAGP
